Organism: Homo sapiens
Source: Human Phenotype Ontology gene annotations

Genes with this phenotype in their diseases (12):
- ATP1A2 (ATPase Na+/K+ transporting subunit alpha 2): Familial or sporadic hemiplegic migraine (ORPHA:569, very rare)
- CACNA1A (calcium voltage-gated channel subunit alpha1 A): Familial or sporadic hemiplegic migraine (ORPHA:569, very rare)
- GABRA1 (gamma-aminobutyric acid type A receptor subunit alpha1): developmental and epileptic encephalopathy, 19 (OMIM:615744, 1/1)
- GRIN2A (glutamate ionotropic receptor NMDA type subunit 2A): Rolandic epilepsy-speech dyspraxia syndrome (ORPHA:163721, frequent)
- LONP1 (lon peptidase 1, mitochondrial): Pyruvate dehydrogenase E1-alpha deficiency (ORPHA:79243, frequent)
- PDHA1 (pyruvate dehydrogenase E1 subunit alpha 1): Pyruvate dehydrogenase E1-alpha deficiency (ORPHA:79243, frequent)
- PRRT2 (proline rich transmembrane protein 2): Familial or sporadic hemiplegic migraine (ORPHA:569, very rare)
- PSAT1 (phosphoserine aminotransferase 1): Phosphoserine aminotransferase deficiency, infantile/juvenile form (ORPHA:284417, occasional)
- SCN1A (sodium voltage-gated channel alpha subunit 1): Familial or sporadic hemiplegic migraine (ORPHA:569, very rare)
- SRPX2 (sushi repeat containing protein X-linked 2): Rolandic epilepsy-speech dyspraxia syndrome (ORPHA:163721, frequent)
- SYT1 (synaptotagmin 1): Infantile hypotonia-oculomotor anomalies-hyperkinetic movements-developmental delay syndrome (ORPHA:522077, occasional)
- YME1L1 (YME1 like 1 ATPase): optic atrophy 11 (OMIM:617302, 1/3)

Further genes annotated to more specific terms (2):
- TBC1D24 (TBC1 domain family member 24)
- UNC13A (unc-13 homolog A)

Phenotype: EEG with focal sharp waves
EEG with focal sharp transient waves of a duration between 80 and 200 msec.
Identifier: HP:0011196
Parent terms: is a EEG with focal epileptiform discharges
Child terms with annotated genes: EEG with central sharp waves (1); EEG with parietal sharp waves (1)
